Organism: Rattus norvegicus
Source: Gene Ontology annotations
Aspect: biological process
Evidence codes: IBA biological aspect of ancestor; IEA electronic annotation; ISO sequence orthology; ISS sequence or structural similarity

Genes annotated directly (16):
- Man2b1 (mannosidase, alpha, class 2B, member 1): involved in, ISO
- Fbxo44 (F-box protein 44): involved in, IBA; IEA
- Nccrp1 (NCCRP1, F-box associated domain containing): involved in, IBA
- AABR07002848.1: involved in, IEA
- Fbxo2 (F-box protein 2): acts upstream of or within, ISO | involved in, IEA; ISO
- Fbxo17 (F-box protein 17): involved in, IBA; IEA
- Neu2 (neuraminidase 2): involved in, ISO
- Stt3b (STT3 oligosaccharyltransferase complex catalytic subunit B): involved in, ISO
- Manba (mannosidase beta): acts upstream of or within, ISO | involved in, ISS; IBA; ISO
- Neu4 (neuraminidase 4): involved in, IEA; ISO
- Glb1 (galactosidase, beta 1): involved in, IEA; ISO
- Man2b2 (mannosidase, alpha, class 2B, member 2): involved in, IEA; ISO
- Fbxo27 (F-box protein 27): involved in, IEA
- Fbxo6 (F-box protein 6): acts upstream of or within, ISO | involved in, IBA; IEA
- Edem3 (ER degradation enhancing alpha-mannosidase like protein 3): acts upstream of or within, ISO | involved in, IEA
- Ngly1 (N-glycanase 1): involved in, IEA; ISS; IBA; ISO

Further genes annotated to more specific terms (24):
Adamts12 Adamts20 Adamts4 Arsb Btk Cela1 Ctsl Galns Gns Gpc1 Gusb Hexa Hexb Hgsnat Hpse Hyal1 Hyal4 Ids Idua Mmp12 Naglu Sgsh Sulf1 Sulf2

GO term: glycoprotein catabolic process
The chemical reactions and pathways resulting in the breakdown of a glycoprotein, a protein that contains covalently bound glycose (i.e. monosaccharide) residues; the glycose occurs most commonly as oligosaccharide or fairly small polysaccharide but occasionally as monosaccharide.
Identifier: GO:0006516
Synonyms: glycoprotein breakdown; glycoprotein catabolism; glycoprotein degradation
Parent terms: is a glycoprotein metabolic process; is a protein catabolic process; is a carbohydrate derivative catabolic process
Child terms with annotated genes: proteoglycan catabolic process (22); elastin catabolic process (3)
